microRNA set: mitochondrial unfolded protein response (GO:0034514)
Species: Rattus norvegicus
Database: miEAA, GO Annotations indirect mature

microRNAs (1):
rno-miR-1-3p
